intranuclear chromatin localization variant
Caenorhabditis elegans, WormBase phenotype annotations

Cells exhibit specific regions of chromatin (e.g. an integrated array reporter) that localize to different regions within the nucleus, compared to controls.

Identifier: WBPhenotype:0002542
Synonyms: intranuclear chromatin localization abnormal
Parent terms: is a chromosome morphology variant
Child terms with annotated genes: detachment of chromatin from nuclear periphery (2)

Genes whose perturbation gives this phenotype (1):
- mrg-1 (Mortality factor related protein 1): (allele) WBPaper00056796

Further genes annotated to more specific terms (2):
cec-4, F32E10.5
